Set: Conversion disorder
Species: Homo sapiens
Database: Enrichr library Rare Diseases AutoRIF Gene Lists
Set type: genes associated with a disease
Resource: https://amp.pharm.mssm.edu/geneshot/

Genes (112):
ABCC6, ACE, ACSL4, ADA, ADO, ADSL, AFP, AGA, AGT, APOB, APOE, APP, AQP4, ATR, BAD, BCR, BDNF, BOLL, BORA, C2, C3, C4B, C7, CAD, CASP3,
CAST, CBL, CBLB, CBLC, CBS, CD34, CD4, CD5, CIT, COIL, COMT, CRP, CYP11A1, CYP11B1, CYP11B2, CYP17A1, CYP19A1, CYP21A1P, CYP21A2, CYP2A6, CYP7A1, DBH, DCN, DHCR7, DIO2,
DMD, DRD4, DST, EGFR, FAS, G6PD, GAL, GALE, GALT, GAN, GBA1, GFAP, GLA, GPI, HMOX1, HPRT1, HSD11B2, HSD17B3, HTT, INS, ITCH, IVD, KY, MAL, MSC,
MTHFR, MTOR, NAIP, NES, NF1, NODAL, NRL, PAH, PGM1, PKD1, PKD2, POLE, POMC, PRKN, PTGS2, PTH, REN, RHO, RIDA, SBDS, SC5D, SCD, SHBG, SMN1, SMN2,
SOD1, SRD5A2, STAR, STH, STRADA, TG, TLE5, TNF, TTPA, TTR, UBC, VWF
